SNB-19 cell
Homo sapiens, Enrichr library Tissue Protein Expression from ProteomicsDB

Set type: proteins with high abundance in a cell line or tissue by mass spectrometry
Resource: https://www.proteomicsdb.org/

Genes (301):
FER1L6-AS1, EXOG, IDO1, ALG10, RABGAP1L, SOX9, GLIPR1, MUL1, TBCCD1, SLC37A1, ZNF319, MYF6, TTF2, TMEM50A, TRMT61B, EPHA3, WDR47, F8, ECEL1, SLC38A3, DPYS, ZMYND19, NSD3, NINL, DEF8,
FAM32A, ANO5, SHCBP1, XKR8, NR1D1, PLXNB3, ATAD2B, SLC12A4, CCDC40, LRCH3, CDC20, KLC3, KIF20A, ACRBP, PPP4R1L, ATXN1L, RFX4, B4GALNT1, CARD14, MICA, THAP3, CDH4, KCTD13, NCOA6, OSBPL5,
ALMS1P1, MED31, CTDNEP1, OTOP1, MPP2, ZNF252P-AS1, PRDM4, ZNF235, ITGB8, TSPYL5, XRCC2, RBMXL2, URGCP, TTC13, CSAG2, E2F5, PTH2, RNF187, HEG1, SLC7A11, FKRP, TDRD12, DDX19A, PLAUR, C22orf39,
TAB2, SAP30, FKBP6, PDZD2, MYT1L, RET, MOBP, PDGFRA, PDCD2, SYS1, FLT1, NFIB, USH1G, TRPS1, CDKAL1, TAF4B, RMI2, SLC19A1, GRB10, DNAH2, SYT17, ZNF404, ATP4A, STC1, VTI1A,
CYP27C1, HELZ, RAB41, NPRL2, HTR1D, NFAT5, LRRC8D, TRAF5, UTF1, CCNG1, PRSS33, IFRD1, WNT3, TGFB2, FGFR3, TREX1, CLGN, RNF139, MAP6, TPX2, B4GALT7, ARMC3, JAKMIP1, CCND3, SIPA1L3,
FAM182A, RGS8, PIGB, GALNT13, EDIL3, KRT12, CEND1, URI1, PLXNA2, PCLO, FBXW9, ZNF469, RASAL2, GALNT10, ECD, PLA2G7, PDE1C, ZNF624, P4HTM, NUMBL, LRRC7, DNAH3, ABCG2, UBIAD1, GFAP,
SH2D6, KRABD1, GFRA1, KIF17, PXDNL, DRC5, CFAP47, RP1, ST3GAL5, MEFV, ADAMTS15, ZNF146, FANCG, ZNF83, NOVA2, SLCO3A1, MAD2L1BP, SLC25A25, C9orf50, ANKLE2, PTPRZ1, PMF1, BCL2L12, KCNH7, NLGN4Y,
RORC, MBTPS2, CYP4Z2P, PPP1R14C, CCDC110, ESRRB, MAPK10, NEFH, MEGF8, GALNT17, TMEM183BP, RIMS2, CUL7, ZNF683, ZNF426, DMAP1, NIPA1, RBM33, TXNDC15, GREB1L, SLC7A14, VIT, MGAT5B, EML6, TFB1M,
WDR6, DYRK1A, FRMD3, TSSK4, SERINC5, DSN1, HMG20B, GRPEL2, CCDC81, SOX2, HMHB1, INO80B, CD274, SLC35F1, ARL6IP6, TUSC3, LYSMD3, SYNGR3, SV2A, ANKRD36B, HIPK3, OR2AT4, KDM6A, RXRB, CDH24,
FAM174A, CENPS, CNTNAP5, ITPRID2, SCUBE3, PARP16, TMUB2, CCDC102B, BMPR1A, TP53, GPM6A, CIZ1, GNRH2, IGSF9, CSTF2T, OR14C36, ZNF416, ZNF248, CYB5D2, ARID1B, DHRS7C, ZFHX3, CCDC88C, ATXN7L2, PRKCG,
TRUB2, EMC9, POM121C, IL17F, CDCA7L, MRM2, LENG1, PMCH, TNFRSF11A, MDC1, PDZD8, CDC42EP3, PI15, SYT14, SLC35C1, SLC25A37, TMEM140, MBNL2, SHC2, PLAAT4, RASL10A, FAM8A1, SLC39A1, PTCD2, HAUS6,
TMEM115, UBE2J2, CDCA4, METTL15, CD320, LRRC34, RNF5, ULK1, SLC25A29, BNIP3, CRIM1, DLX3, ZNF549, BEX5, BMPR1B, ULBP2, CD70, AFTPH, USP17L7, GLDN, HASPIN, CCNA2, NR2F1, CREBZF, PEX13,
FOXRED2
